pinosome
Homo sapiens, Harmonizome dataset COMPARTMENTS Text-mining Protein Localization Evidence Scores

A membrane-bounded, uncoated intracellular vesicle formed by the process of pinocytosis. (Gene Ontology, GO_0044352)

Set type: cellular component
Association: protein-cellular component associations from automated text-mining of biomedical literature
Measurement: association by text-mining

Genes (94):
SNX5, PAK1, RAC3, RAC1, RAB21, RAB34, CARMIL2, FTL, FTH1, EEA1, ARF6, BAD, CTBP1, ALS2, SNX1, ALB, SNX18, PKN1, SNX33, TF, F8, RAB5A, LAMP1, RAB20, PLEK,
ACP3, NT5E, AKT1, PTPN21, ABI1, ANXA7, LPO, SERPINE2, SLC11A1, SRC, MYO1B, CDC42, ENTPD5, CARMIL1, PI3, NCBP1, ALPG, ALPL, ALPP, TIAM1, ATG13, DGKZ, SLC11A2, CLEC4M, HLA-B,
SWAP70, CD34, ACTN4, CPS1, EFNA2, MST1, BACE2, SNX9, PLAUR, VTI1B, PLCD1, ASNS, RB1CC1, SLC34A1, HAT1, HRAS, DHDH, RARA, PTEN, ASRGL1, OTC, CBL, CDH2, ANXA2, ARF3,
FLOT2, PFN4, VAMP8, PFN2, EPHA2, CIB1, PFN1, SLC5A5, MYO1E, CTSL, MYO1C, TFRC, CYTH1, PRNP, TAT, NOD1, MYO1A, LARS1, SCARB2
